microRNA set: selenate reductase activity (GO:0033797)
Species: Mus musculus
Database: miEAA, GO Annotations indirect mature

microRNAs (2):
mmu-miR-488-3p, mmu-miR-471-3p
